# 7S RNA binding

Organism: Rattus norvegicus
Source: Gene Ontology annotations
Aspect: molecular function
Evidence codes: IBA biological aspect of ancestor; IEA electronic annotation; ISO sequence orthology

Binding to a 7S RNA, the RNA component of the signal recognition particle (SRP).

Genes annotated directly (4):
- Srp19 (signal recognition particle 19): enables, IEA; IBA; ISO
- Srp54a (signal recognition particle 54A): enables, IEA; IBA; ISO
- Srp68 (signal recognition particle 68): enables, IEA; ISO
- Srp72 (signal recognition particle 72): enables, IEA; ISO

Genes annotated directly: enables, IEA (4):
LOC120099767, Srp14, Srp14l1, Srp9

Identifier: GO:0008312
Parent terms: is a RNA binding
